Organism: Xenopus tropicalis
Source: Gene Ontology annotations
Aspect: cellular component
Evidence codes: IBA biological aspect of ancestor; IEA electronic annotation

Genes annotated directly: located in, IEA (11):
- cfap418 (cilia and flagella associated protein 418)
- impg1 (interphotoreceptor matrix proteoglycan 1)
- pdc (phosducin)
- usp45 (ubiquitin specific peptidase 45)
- magi2 (membrane associated guanylate kinase, WW and PDZ domain containing 2)
- LOC100497279 (uncharacterized threonine-rich GPI-anchored glycoprotein PJ4664.02)
- guk1 (guanylate kinase 1)
- cib2 (calcium and integrin binding family member 2)
- adgrv1 (adhesion G protein-coupled receptor V1)
- ush2a (usherin)
- epb41l5 (erythrocyte membrane protein band 4.1 like 5)

Genes annotated directly: is active in, IBA (11):
- gnat2 (guanine nucleotide binding protein (G protein), alpha transducing activity polypeptide 2)
- guca1a (guanylate cyclase activator 1A)
- guca1b (guanylate cyclase activator 1B)
- guca1bl (guanylate cyclase activator 1B like)
- LOC100379842
- myo3a (myosin IIIA)
- myo3b (myosin 3b)
- pcare (photoreceptor cilium actin regulator)
- sag (S-antigen visual arrestin)
- ush1c (USH1 protein network component harmonin)
- ush1g (Usher syndrome 1G (autosomal recessive))

Further genes annotated to more specific terms (1):
atp1a1

GO term: photoreceptor inner segment
The inner segment of a vertebrate photoreceptor containing mitochondria, ribosomes and membranes where opsin molecules are assembled and passed to be part of the outer segment discs.
Identifier: GO:0001917
Parent terms: is a cellular anatomical structure
Child terms with annotated genes: photoreceptor inner segment membrane (1)
